Organism: Drosophila melanogaster
Source: Gene Ontology annotations
Aspect: cellular component
Evidence codes: IBA biological aspect of ancestor; IDA direct assay; IEA electronic annotation; ISS sequence or structural similarity; NAS non-traceable author statement

Genes annotated directly (3):
- CG31715 (uncharacterized protein): part of, ISS
- cpa: part of, IDA PMID:24788460; NAS PMID:24788460; IEA; IBA
- cpb: part of, IDA PMID:24788460; NAS PMID:24788460; IEA; IBA

GO term: F-actin capping protein complex
A heterodimer consisting of alpha and beta subunits that binds to and caps the barbed ends of actin filaments, thereby regulating the polymerization of actin monomers but not severing actin filaments.
Identifier: GO:0008290
Parent terms: is a protein-containing complex; part of actin cytoskeleton
